# regulation of sensory neuron axon guidance (GO:1905489)

Organism: Caenorhabditis elegans
Source: WormEnrichr library GO Biological Process AutoRIF
Set type: genes linked to the term through PubMed papers that mention both

Genes (13):
srb-6 ptr-10 vab-3 glr-1 sax-1 unc-40 unc-115 hlh-17 sra-6 mls-2 unc-42 nlg-1 unc-6
